negative regulation of centriole elongation
Gallus gallus, Gene Ontology annotations

Any process that stops, prevents or reduces the frequency, rate or extent of centriole elongation.

Identifier: GO:1903723
Synonyms: down regulation of centriole elongation; down-regulation of centriole elongation; downregulation of centriole elongation
Parent terms: is a negative regulation of cell cycle process; is a regulation of centriole elongation
Regulates: negatively regulates centriole elongation
Aspect: biological process
Evidence codes: IEA electronic annotation

Genes annotated directly (1):
- CHMP2A (charged multivesicular body protein 2A): involved in, IEA
